Organism: Homo sapiens
Source: Probes & Drugs

Targets (4):
- BRDT (bromodomain testis associated): biochemical pActivity 7.86
- BRD2 (bromodomain containing 2): biochemical pActivity 7.93
- BRD3 (bromodomain containing 3): biochemical pActivity 8.1
- BRD4 (bromodomain containing 4): biochemical pActivity 7.86

Compound: BY27
